Organism: Homo sapiens
Source: KEA3, PIPs library
Content: binding partners predicted by PIPs

Interacting proteins (23):
- ACVR1B (activin A receptor type 1B)
- BMP5 (bone morphogenetic protein 5)
- BMP6 (bone morphogenetic protein 6)
- BMP8B (bone morphogenetic protein 8b)
- CHN2 (chimerin 2)
- DUSP13B (dual specificity phosphatase 13B)
- DUSP14 (dual specificity phosphatase 14)
- DUSP21 (dual specificity phosphatase 21)
- DUSP29 (dual specificity phosphatase 29)
- FGD5 (FYVE, RhoGEF and PH domain containing 5)
- INHBA (inhibin subunit beta A)
- INHBB (inhibin subunit beta B)
- RAB33A (RAB33A, member RAS oncogene family)
- RAB3A (RAB3A, member RAS oncogene family)
- RAB6C (RAB6C, member RAS oncogene family)
- RHEB (Ras homolog, mTORC1 binding)
- RRAS (RAS related)
- SMAD1 (SMAD family member 1)
- SMAD2 (SMAD family member 2)
- SMAD3 (SMAD family member 3)
- SMAD9 (SMAD family member 9)
- SOCS7 (suppressor of cytokine signaling 7)
- TGFBR1 (transforming growth factor beta receptor 1)

Kinase: ACVRL1 (activin A receptor like type 1)
